MERTK (MER proto-oncogene, tyrosine kinase)
Homo sapiens, KEA3, mentha library

Content: binding partners from mentha

Interacting proteins (9):
- GAS6 (growth arrest specific 6)
- HSP90AA1 (heat shock protein 90 alpha family class A member 1)
- HSP90AB1 (heat shock protein 90 alpha family class B member 1)
- IKBKG (inhibitor of nuclear factor kappa B kinase regulatory subunit gamma)
- MERTK (MER proto-oncogene, tyrosine kinase)
- NEDD4L (NEDD4 like E3 ubiquitin protein ligase)
- PKM (pyruvate kinase M1/2)
- SKI (SKI proto-oncogene)
- TNK2 (tyrosine kinase non receptor 2)
